Ppp family protein serine/threonine phosphatases (PPP)
Drosophila melanogaster, FlyBase gene groups

Identifier: FBgg0000259
Parent terms: subgroup of Protein serine/threonine phosphatases (STP)

Members (19):
CanA-14F, CanA1, CG11597, flw, mts, Pp1-13C, Pp1-87B, Pp1-Y1, Pp1-Y2, Pp1alpha-96A, Pp2B-14D, Pp4-19C, PpD3, PpD5, PpD6, PpN58A, PpV, PpY-55A, rdgC
